Organism: Macaca mulatta
Source: Gene Ontology annotations
Aspect: biological process
Evidence codes: IBA biological aspect of ancestor; IEA electronic annotation

Genes annotated directly (3):
- DCT (dopachrome tautomerase): involved in, IBA; IEA
- OCA2 (OCA2 melanosomal transmembrane protein): involved in, IEA
- SLC45A2 (solute carrier family 45 member 2): involved in, IBA; IEA

GO term: melanin biosynthetic process from tyrosine
The chemical reactions and pathways resulting in the formation of melanin from other compounds, including tyrosine.
Identifier: GO:0006583
Synonyms: melanin anabolism from tyrosine; melanin formation from tyrosine; melanin synthesis from tyrosine
Parent terms: is a melanin biosynthetic process
